Regulator (lncRNA or gene): LNCARSR (lncRNA regulator of Akt signaling associated with HCC and RCC)
Species: Homo sapiens
Database: LncTarD

Positively regulated targets (6):
- AXL (AXL receptor tyrosine kinase): Renal cell carcinoma, ceRNA(miR-34;miR-449), chemoresistance(+); PMID 27117758
- HK1 (hexokinase 1): Colorectal cancer, ceRNA(miR-34a-5p), cell invasion(+);cell migration(+);glucose metabolic process(+);cell metastasis(+); PMID 32798250
- MET (MET proto-oncogene, receptor tyrosine kinase): Renal cell carcinoma, ceRNA(miR-34;miR-449), chemoresistance(+); PMID 27117758; Glioblastoma, ceRNA(miR-20b-3p), chemoresistance(+); PMID 31053733
- SOX4 (SRY-box transcription factor 4): Urinary bladder cancer, ceRNA(miR-129-5p), cell proliferation(+);cell metastasis(+);cell invasion(+);epithelial to mesenchymal transition(+);; PMID 31892841
- SREBF1 (sterol regulatory element binding transcription factor 1): Fatty liver disease, adipogenesis(+);steatosis(+); PMID 29555473
- YAP1 (Yes1 associated transcriptional regulator): Renal cell carcinoma, phosphorylation, self-renewal(+);tumorigenesis(+);cell metastasis(+); Nonalcoholic fatty liver disease, phosphorylation, IRS2/AKT signaling pathway(+);cell proliferation(+);cell invasion(+); PMID 27886176, 32169080

Negatively regulated targets (2):
- miR-20b-3p: Glioblastoma, sponge, chemoresistance(+); PMID 31053733
- PTEN (phosphatase and tensin homolog): Hepatocellular carcinoma, interact with mRNA, chemoresistance(+);PI3K/AKT signaling pathway(+); PMID 28464252
